regulation of autophagosome maturation
Caenorhabditis elegans, Gene Ontology annotations

Any process that modulates the frequency, rate or extent of autophagosome maturation.

Identifier: GO:1901096
Synonyms: regulation of autophagic vacuole fusion; regulation of autophagosome fusion
Parent terms: is a regulation of macroautophagy; is a regulation of organelle organization; is a regulation of protein-containing complex disassembly
Regulates: regulates autophagosome maturation
Child terms with annotated genes: positive regulation of autophagosome maturation (2)
Aspect: biological process
Evidence codes: IBA biological aspect of ancestor

Genes annotated directly (1):
- gop-1 (Protein CLEC16A homolog): involved in, IBA

Further genes annotated to more specific terms (2):
mtm-3, lgg-2
